Compounds and their targets, Probes & Drugs
Organism: Homo sapiens
Each line gives the genes, then the name.

HTR2B (biochemical pActivity 6.3); SIGMAR1 (biochemical pActivity 8.28); HTR1A (biochemical pActivity 6.08) -> PD242765
HTR2B (biochemical pActivity 6.33); SIGMAR1 (biochemical pActivity 8.03) -> PD243075
HTR2B (biochemical pActivity 6.37); GPR52 (biochemical pActivity 7.33; cellular pActivity 7.14) -> PW0729
HTR2B (biochemical pActivity 6.3; cellular pActivity 6.13); GPR68 (allosteric modulator, modulator; biochemical pActivity 4.97; cellular pActivity 6.82); ADORA2A (cellular pActivity 6.66) -> ZINC67740571
HTR2B (biochemical pActivity 6.51); SIGMAR1 (biochemical pActivity 8.14) -> PD242918
HTR2B (biochemical pActivity 6.58); MCHR1 (biochemical pActivity 7.8) -> ATC0065
HTR2B (biochemical pActivity 6.82; cellular pActivity 5.79) -> PD242565
HTR2B (biochemical pActivity 7.01); HTR2A (biochemical pActivity 6.23); HTR2C (biochemical pActivity 6.52) -> PD180873
HTR2B (biochemical pActivity 7.27; cellular pActivity 6.39) -> WAY-322841
HTR2B (biochemical pActivity 7.62) -> Lurasidone metabolite 14283
HTR2B (biochemical pActivity 8.02); MCHR1 (biochemical pActivity 8.14); HTR1A (biochemical pActivity 7.77) -> ATC 0175 hydrochloride
HTR2B (biochemical pActivity 8.07; cellular pActivity 7.82); HTR2C (cellular pActivity 8.02); HTR2A (biochemical pActivity 9.11; cellular pActivity 7.7) -> PD178830
HTR2B (biochemical pActivity 8.21; cellular pActivity 8.77); HTR2A (biochemical pActivity 9.14; cellular pActivity 8.24); HTR2C (cellular pActivity 9.0) -> PD177396
HTR2B (biochemical pActivity 8.23; cellular pActivity 8.42); HTR2A (biochemical pActivity 9.27; cellular pActivity 7.92); HTR2C (cellular pActivity 8.92) -> PD177384
HTR2B (biochemical pActivity 8.82); HTR2A (biochemical pActivity 7.48); HTR2C (biochemical pActivity 7.51) -> LY 53857
HTR2B (biochemical pActivity 9.43); HTR2A (biochemical pActivity 7.65); HTR2C (biochemical pActivity 7.92) -> LY 272015 hydrochloride
HTR2B (cellular pActivity 4.66); UTRN (cellular pActivity 6.61) -> compound 27 [PMID: 32551645]
HTR2B (cellular pActivity 5.21); KCNH2 (cellular pActivity 4.27); HTR6 (biochemical pActivity 9.25; cellular pActivity 9.07) -> AVN 322 free base
HTR2B (cellular pActivity 5.51); HTR2C (cellular pActivity 6.04) -> PD218327
HTR2B (cellular pActivity 5.6) -> PD182915
HTR2B (cellular pActivity 5.79) -> (5-methoxy-1H-indol-3-yl)methanamine
HTR2B (cellular pActivity 6.0); HTR2A (cellular pActivity 7.02); HTR2C (cellular pActivity 7.91) -> PD129503
HTR2B (cellular pActivity 6.24); HTR2C (cellular pActivity 6.99); HTR2A (cellular pActivity 7.14) -> (-)-5-HT2C agonist-3
HTR2B (cellular pActivity 6.37) -> WAY-359027
HTR2B (cellular pActivity 6.5); HTR2A (cellular pActivity 6.2); HTR2C (cellular pActivity 9.1) -> PD218771
HTR2B (cellular pActivity 7.0); HTR2A (cellular pActivity 7.03); HTR2C (cellular pActivity 8.06) -> PD182783
HTR2B (cellular pActivity 7.27) -> PD218631
HTR2B (cellular pActivity 7.3) -> WAY-359039
HTR2B (cellular pActivity 7.34) -> PD231591
HTR2B (cellular pActivity 7.47); HTR2A (cellular pActivity 7.0); HTR2C (cellular pActivity 7.64) -> PD183060
HTR2B (cellular pActivity 7.5); HTR2A (cellular pActivity 6.2); HTR2C (cellular pActivity 9.3) -> SB-247853
HTR2C -> PD133085
HTR2C -> PD150460
HTR2C (agonist, modulator; biochemical pActivity 8.1; cellular pActivity 8.1; drug target); HTR2B (antagonist, modulator; drug target) -> VABICASERIN
HTR2C (agonist; biochemical pActivity 7.35; cellular pActivity 7.74) -> WAY-163909
HTR2C (agonist; biochemical pActivity 8.1); HTR2A (agonist; biochemical pActivity 7.5); HTR2B (agonist; biochemical pActivity 7.4) -> ORG-37684
HTR2C (antagonist); SIGMAR1 (agonist); DRD3 (agonist) -> CAPTODIAME
HTR2C (antagonist; biochemical pActivity 7.0) -> LY334362
HTR2C (antagonist; biochemical pActivity 9.0) -> FR260010
HTR2C (biochemical pActivity 4.62); PTGS1 (biochemical pActivity 5.03) -> HEXAMINOLEVULINATE
